# corticosterone secretion

Organism: Mus musculus
Source: Gene Ontology annotations
Aspect: biological process
Evidence codes: IMP mutant phenotype

The regulated release of corticosterone into the circulatory system. Corticosterone is a 21-carbon steroid hormone of the corticosteroid type produced in the cortex of the adrenal glands.

Genes annotated directly (2):
- Kcnq1 (potassium voltage-gated channel, subfamily Q, member 1): involved in, IMP PMID:17660684
- Selenom (selenoprotein M): acts upstream of or within, IMP PMID:23880772

Identifier: GO:0035934
Parent terms: is a organic hydroxy compound transport; is a glucocorticoid secretion
